Organism: Candida parapsilosis CDC317
Source: Gene Ontology annotations
Aspect: biological process
Evidence codes: IEA electronic annotation

Genes annotated directly: acts upstream of or within, IEA (21):
UTP18, UTP15, CPAR2_206380, SSF1, CPAR2_701360, CPAR2_212170, CSI2, LAS1, UTP13, CPAR2_101450, MPP10, CPAR2_802160, RPF2, RPF1, CPAR2_203250, BUD21, CPAR2_401890, RRP15, SPB1, DIM1, CPAR2_805020

Further genes annotated to more specific terms (7):
CPAR2_802420, RPP1, CPAR2_209610, CPAR2_103500, RPS28B, CPAR2_107470, CPAR2_202100

GO term: rRNA processing
Any process involved in the conversion of a primary ribosomal RNA (rRNA) transcript into one or more mature rRNA molecules.
Identifier: GO:0006364
Parent terms: is a RNA processing; is a rRNA metabolic process; part of ribosome biogenesis
Child terms with annotated genes: rRNA modification (2); maturation of 5.8S rRNA (3); maturation of LSU-rRNA (2); endonucleolytic cleavage of tricistronic rRNA transcript (SSU-rRNA, 5.8S rRNA, LSU-rRNA) (3); maturation of SSU-rRNA (5)
